dna-directed rna polymerase v complex
Homo sapiens, Harmonizome dataset COMPARTMENTS Text-mining Protein Localization Evidence Scores

RNA polymerase V is a multisubunit RNA polymerase complex found in the nucleus of plants and involved in accumulation of siRNAs and in DNA methylation-dependent silencing of endogenous repeated sequences. Pol V is composed of subunits that are paralogous or identical to the 12 subunits of Pol II. Two large subunits comprise the most conserved portion including the catalytic site and share similarity with other eukaryotic and bacterial multisubunit RNA polymerases. The second largest subunit is also found in RNA polymerase IVa, while the largest subunit is found only in the IVa complex and contains an extended C-terminal domain (CTD) that includes multiple repeats of a 16 amino-acid consensus sequence as well as other sequences. The remainder of the complex is composed of smaller subunits. (Gene Ontology, GO_0000419)

Set type: cellular component
Association: protein-cellular component associations from automated text-mining of biomedical literature
Measurement: association by text-mining

Genes (1):
- DICER1 (dicer 1, ribonuclease III)
